keratosis
Homo sapiens, Harmonizome dataset GeneRIF Biological Term Annotations

Set type: biological term
Association: gene-biological term associations from literature-supported statements describing functions of genes
Measurement: association by literature curation

Genes (46):
MAPK1, CDKN2A, MCM2, PTGS2, BRAF, TRPC1, EGFR, MLANA, GSTM1, PIK3CA, CLDN1, TIMP3, HRAS, IL3RA, GSTT1, EZH2, SERPINB7, CDKN2B, MMP9, KRT9, PEBP1, MMP12, POU5F1, CLDN2, TP63,
KITLG, MBTPS2, NOP53, HSD11B1, MAPK3, FOXP3, FGFR3, MMP14, TP53, MITF, EGLN1, KRAS, BCL2, LUM, MMP2, KIT, SDHD, PPARA, GHR, SOX10, SAT1
